CLCA4
Homo sapiens, miEAA, miRTarBase mature

microRNAs (2):
hsa-miR-128-3p hsa-miR-335-5p
